Phenotype: sensitive to 2,2′-dipyridyl (part 2 of 2)
Species: Schizosaccharomyces pombe
Database: PomBase single-locus phenotype annotations
Description: A phenotype observed in the vegetative growth phase of the life cycle in which cells show increased sensitivity to 2,2′-dipyridyl. Cells stop growing (and may die) at a concentration of 2,2′-dipyridyl that allows wild type cells to grow.
Identifier: FYPO:0007933
Parent terms: is a increased sensitivity to chemical during vegetative growth

Genes whose perturbation gives this phenotype, continued:
- SPOM_SPAC683.03 (uncharacterized protein): SPAC683.03delta (deletion, cell growth assay) PMID:37787768
- ade5: ade5delta (deletion, cell growth assay) PMID:37787768
- prf1: prf1delta (deletion, cell growth assay) PMID:37787768
- dip1: dip1delta (deletion, cell growth assay) PMID:37787768
- mrs3: mrs3delta (deletion, cell growth assay) PMID:37787768
- int6: int6delta (deletion, cell growth assay) PMID:37787768
- rps1001: rps1001delta (deletion, cell growth assay) PMID:37787768
- gmh5: gmh5delta (deletion, cell growth assay) PMID:37787768
- SPOM_SPCC63.06: wdr89delta (deletion, cell growth assay) PMID:37787768
- tor1: tor1delta (deletion, cell growth assay) PMID:37787768
- sip1: sip1delta (deletion, cell growth assay) PMID:37787768
- mks1: mks1delta (deletion, cell growth assay) PMID:37787768
- csn1: csn1delta (deletion, cell growth assay) PMID:37787768
- SPOM_SPBC577.03C: nat9delta (deletion, cell growth assay) PMID:37787768
- rpb9 (DNA-directed RNA polymerase II core subunit Rpb9): rpb9delta (deletion, cell growth assay) PMID:37787768
- gar2: gar2delta (deletion, cell growth assay) PMID:37787768
- hri2: hri2delta (deletion, cell growth assay) PMID:37787768
- SPOM_SPBP8B7.32 (uncharacterized protein): SPBP8B7.32delta (deletion, cell growth assay) PMID:37787768
- mca1: mca1delta (deletion, cell growth assay) PMID:37787768
- cyk3: cyk3delta (deletion, cell growth assay) PMID:37787768
- met6: met6delta (deletion, cell growth assay) PMID:37787768
- SPOM_SPBC1604.12: SPBC1604.12delta (deletion, cell growth assay) PMID:37787768
- arf6: arf6delta (deletion, cell growth assay) PMID:37787768
- SPOM_SPBC18E5.09C: SPBC18E5.09cdelta (deletion, cell growth assay) PMID:37787768
- plb5: plb5delta (deletion, cell growth assay) PMID:37787768
- oca8: oca8delta (deletion, cell growth assay) PMID:37787768
- gmh4: gmh4delta (deletion, cell growth assay) PMID:37787768
- pph3 (serine/threonine protein phosphatase): pph3delta (deletion, cell growth assay) PMID:37787768
- SPOM_SPAC18G6.13: eas1delta (deletion, cell growth assay) PMID:37787768
- nup37: nup37delta (deletion, cell growth assay) PMID:37787768
- dph6: dph6delta (deletion, cell growth assay) PMID:37787768
- ucp6: ucp6delta (deletion, cell growth assay) PMID:37787768
- pet2: pet2delta (deletion, cell growth assay) PMID:37787768
- tah18: tah18delta (deletion, cell growth assay) PMID:37787768
- hhp2: hhp2delta (deletion, cell growth assay) PMID:37787768
- nif1: nif1delta (deletion, cell growth assay) PMID:37787768
- rhp41: rhp41delta (deletion, cell growth assay) PMID:37787768
- csc4: csc4delta (deletion, cell growth assay) PMID:37787768
- duo1: duo1delta (deletion, cell growth assay) PMID:37787768
- ski3: ski3delta (deletion, cell growth assay) PMID:37787768
- mug15: mug15delta (deletion, cell growth assay) PMID:37787768
- alg3: alg3delta (deletion, cell growth assay) PMID:37787768
- zrg17: zrg17delta (deletion, cell growth assay) PMID:37787768
- mbx2: mbx2delta (deletion, cell growth assay) PMID:37787768
- asc1: asc1delta (deletion, cell growth assay) PMID:37787768
- end3: end3delta (deletion, cell growth assay) PMID:37787768
- knh4: knh4delta (deletion, cell growth assay) PMID:37787768
- usp102: usp102delta (deletion, cell growth assay) PMID:37787768
- trm140: trm140delta (deletion, cell growth assay) PMID:37787768
- SPOM_SPAC8E11.05C (uncharacterized protein): laa2delta (deletion, cell growth assay) PMID:37787768
- dph4: dph4delta (deletion, cell growth assay) PMID:37787768
- SPOM_SPAP8A3.07C: aro3delta (deletion, cell growth assay) PMID:37787768
- ade8: ade8delta (deletion, cell growth assay) PMID:37787768
- erg32: erg32delta (deletion, cell growth assay) PMID:37787768
- uap1 (UDP-N-acetylglucosamine diphosphorylase Uap1/Qri1(predicted)): uap1delta (deletion, cell growth assay) PMID:37787768
- psg2: psg2delta (deletion, cell growth assay) PMID:37787768
- svf1: svf1delta (deletion, cell growth assay) PMID:37787768
- srp1: srp1delta (deletion, cell growth assay) PMID:37787768
- rnf10: rnf10delta (deletion, cell growth assay) PMID:37787768
- fra2: fra2delta (deletion, cell growth assay) PMID:37923140; fra2-C29A (amino_acid_mutation, Not assayed or wild type, cell growth assay) PMID:37923140; fra2-H66A (amino_acid_mutation, Not assayed or wild type, cell growth assay) PMID:37923140; 1 more
- wis1: wis1delta (deletion, cell growth assay) PMID:37787768
- ask1: ask1delta (deletion, cell growth assay) PMID:37787768
- rpl702 (60S ribosomal protein L7b): rpl702delta (deletion, cell growth assay) PMID:37787768
- SPOM_SPAC6F6.13C: SPAC6F6.13cdelta (deletion, cell growth assay) PMID:37787768
- idh1: idh1delta (deletion, cell growth assay) PMID:37787768
- SPOM_SPCC825.01: SPCC825.01delta (deletion, cell growth assay) PMID:37787768
- alg9: alg9delta (deletion, cell growth assay) PMID:37787768
- cox17: cox17delta (deletion, cell growth assay) PMID:37787768
- pabp: pabpdelta (deletion, cell growth assay) PMID:37787768
- pan3: pan3delta (deletion, cell growth assay) PMID:37787768
- set3: set3delta (deletion, cell growth assay) PMID:37787768
- bsu1: bsu1delta (deletion, cell growth assay) PMID:37787768
- coa2: coa2delta (deletion, cell growth assay) PMID:37787768
- rpl3602: rpl3602delta (deletion, cell growth assay) PMID:37787768
- zrt1: zrt1delta (deletion, cell growth assay) PMID:37787768
- ipk1: ipk1delta (deletion, cell growth assay) PMID:37787768
- rbm8: rbm8delta (deletion, cell growth assay) PMID:37787768
- SPOM_SPAC607.07C: SPAC607.07cdelta (deletion, cell growth assay) PMID:37787768
- pin1: pin1delta (deletion, cell growth assay) PMID:37787768
- arg5: arg5delta (deletion, cell growth assay) PMID:37787768
- lys2: lys2delta (deletion, cell growth assay) PMID:37787768
- ptc1: ptc1delta (deletion, cell growth assay) PMID:37787768
- cul4: cul4delta (deletion, cell growth assay) PMID:37787768
- clr3: clr3delta (deletion, cell growth assay) PMID:37787768
- sdc1: sdc1delta (deletion, cell growth assay) PMID:37787768
- nht1 (Ino80 complex HMG box subunit Nht1): nht1delta (deletion, cell growth assay) PMID:37787768
- puf1: puf1delta (deletion, cell growth assay) PMID:37787768
- deg1: deg1delta (deletion, cell growth assay) PMID:37787768
- mus81: mus81delta (deletion, cell growth assay) PMID:37787768
- SPOM_SPAC23H3.04: SPAC23H3.04delta (deletion, cell growth assay) PMID:37787768
- SPOM_SPAC56E4.03: SPAC56E4.03delta (deletion, cell growth assay) PMID:37787768
- syt22: syt22delta (deletion, cell growth assay) PMID:37787768
- vps901: vps901delta (deletion, cell growth assay) PMID:37787768
- siw14: siw14delta (deletion, cell growth assay) PMID:37787768
- SPOM_SPAC1834.13: SPAC1834.13delta (deletion, cell growth assay) PMID:37787768
- hhp1: hhp1delta (deletion, cell growth assay) PMID:37787768
- spn6: spn6delta (deletion, cell growth assay) PMID:37787768
- spt6: spt6delta (deletion, cell growth assay) PMID:37787768
- pmr1: pmr1delta (deletion, cell growth assay) PMID:37787768
- cdc73: cdc73delta (deletion, cell growth assay) PMID:37787768
- agn1: agn1delta (deletion, cell growth assay) PMID:37787768
- fmd2: fmd2delta (deletion, cell growth assay) PMID:37787768
- hsp3101: hsp3101delta (deletion, cell growth assay) PMID:37787768
- met3: met3delta (deletion, cell growth assay) PMID:37787768
- SPOM_SPCC736.13: SPCC736.13delta (deletion, cell growth assay) PMID:37787768
- pmt3: pmt3delta (deletion, cell growth assay) PMID:37787768
- vps26: vps26delta (deletion, cell growth assay) PMID:37787768
- vps15: vps15delta (deletion, cell growth assay) PMID:37787768
- pas1: pas1delta (deletion, cell growth assay) PMID:37787768
- arb2 (argonaute binding protein 2): arb2delta (deletion, cell growth assay) PMID:37787768
- elf1: elf1delta (deletion, cell growth assay) PMID:37787768
- SPOM_SPCC622.01C (uncharacterized protein): SPCC622.01cdelta (deletion, cell growth assay) PMID:37787768
- spp27: spp27delta (deletion, cell growth assay) PMID:37787768
- mug150: mug150delta (deletion, cell growth assay) PMID:37787768
- atg1: atg1delta (deletion, cell growth assay) PMID:37787768
- ams2: ams2delta (deletion, cell growth assay) PMID:37787768
- cox20: cox20delta (deletion, cell growth assay) PMID:37787768
- cao2: cao2delta (deletion, cell growth assay) PMID:37787768
- mms1 (E3 ubiquitin ligase complex subunit Mms1): mms1delta (deletion, cell growth assay) PMID:37787768
- SPOM_SPBC3B8.08: SPBC3B8.08delta (deletion, cell growth assay) PMID:37787768
- meu29: meu29delta (deletion, cell growth assay) PMID:37787768
- rpl2102: rpl2102delta (deletion, cell growth assay) PMID:37787768
- med6: med6delta (deletion, cell growth assay) PMID:37787768
- dad1: dad1delta (deletion, cell growth assay) PMID:37787768
- rad26 (ATR checkpoint kinase regulatory subunit Rad26): rad26delta (deletion, cell growth assay) PMID:37787768
- SPOM_SPBPB10D8.01: SPBPB10D8.01delta (deletion, cell growth assay) PMID:37787768
- cbp1: cbp1delta (deletion, cell growth assay) PMID:37787768
- knk1: knk1delta (deletion, cell growth assay) PMID:37787768
- bst1: bst1delta (deletion, cell growth assay) PMID:37787768
- rqh1: rqh1delta (deletion, cell growth assay) PMID:37787768
- qcr8: qcr8delta (deletion, cell growth assay) PMID:37787768
- mcs4: mcs4delta (deletion, cell growth assay) PMID:37787768
- rsa1: rsa1delta (deletion, cell growth assay) PMID:37787768
- thi1: thi1delta (deletion, cell growth assay) PMID:37787768
- mei3 (meiosis inducing protein Mei3;protein Mei3): mei3delta (deletion, cell growth assay) PMID:37787768
- psy2: psy2delta (deletion, cell growth assay) PMID:37787768
- SPOM_SPAC4H3.01: SPAC4H3.01delta (deletion, cell growth assay) PMID:37787768
- tup11: tup11delta (deletion, cell growth assay) PMID:37787768
- gon7: gon7delta (deletion, cell growth assay) PMID:37787768
- anc1: anc1delta (deletion, cell growth assay) PMID:37787768
- ogm4: ogm4delta (deletion, cell growth assay) PMID:37787768
- tdh1: tdh1delta (deletion, cell growth assay) PMID:37787768
- cid14: cid14delta (deletion, cell growth assay) PMID:37787768
- hom6: hom6delta (deletion, cell growth assay) PMID:37787768
- dbl2: dbl2delta (deletion, cell growth assay) PMID:37787768
- cys2: cys2delta (deletion, cell growth assay) PMID:37787768
- pho841: pho841delta (deletion, cell growth assay) PMID:37787768
- leu5 (coenzyme A transporter): leu5delta (deletion, cell growth assay) PMID:37787768
- rhn1: rhn1delta (deletion, cell growth assay) PMID:37787768
- plc1: plc1delta (deletion, cell growth assay) PMID:37787768
- rpl1202: rpl1202delta (deletion, cell growth assay) PMID:37787768
- cox5: cox5delta (deletion, cell growth assay) PMID:37787768
- rxt2: rxt2delta (deletion, cell growth assay) PMID:37787768
- lys9: lys9delta (deletion, cell growth assay) PMID:37787768
- apm4: apm4delta (deletion, cell growth assay) PMID:37787768
- atf1: atf1delta (deletion, cell growth assay) PMID:37787768
- hrp3: hrp3delta (deletion, cell growth assay) PMID:37787768
- sec28: sec28delta (deletion, cell growth assay) PMID:37787768
- mpc2 (pyruvate transmembrane transporter Mpc2): mpc2delta (deletion, cell growth assay) PMID:37787768
- coa3: coa3delta (deletion, cell growth assay) PMID:37787768
- rpl3801 (60S ribosomal protein eL38): rpl3801delta (deletion, cell growth assay) PMID:37787768
- cwf12: cwf12delta (deletion, cell growth assay) PMID:37787768
- SPOM_SPCC584.03C: SPCC584.03cdelta (deletion, cell growth assay) PMID:37787768
- fit1: fit1delta (deletion, cell growth assay) PMID:37787768
- cho2: cho2delta (deletion, cell growth assay) PMID:37787768
- meu31: meu31delta (deletion, cell growth assay) PMID:37787768
- ent3: ent3delta (deletion, cell growth assay) PMID:37787768
- meu7: meu7delta (deletion, cell growth assay) PMID:37787768
- atp12: atp12delta (deletion, cell growth assay) PMID:37787768
- rcd1: rcd1delta (deletion, cell growth assay) PMID:37787768
- exo70 (exocyst complex subunit Exo70): exo70delta (deletion, cell growth assay) PMID:37787768
- SPOM_SPCC1739.08C: SPCC1739.08cdelta (deletion, cell growth assay) PMID:37787768
- SPOM_SPAC17A2.11: SPAC17A2.11delta (deletion, cell growth assay) PMID:37787768
- gpd1 (glycerol-3-phosphate dehydrogenase Gpd1): gpd1delta (deletion, cell growth assay) PMID:37787768
- tom7: tom7delta (deletion, cell growth assay) PMID:37787768
- SPOM_SPCC757.13: SPCC757.13delta (deletion, cell growth assay) PMID:37787768
- rmn1: rmn1delta (deletion, cell growth assay) PMID:37787768
- tyw1: tyw1delta (deletion, cell growth assay) PMID:37787768
- rng9: rng9delta (deletion, cell growth assay) PMID:37787768
- atp3: atp3delta (deletion, cell growth assay) PMID:37787768
- SPOM_SPBC25B2.10: cru1delta (deletion, cell growth assay) PMID:37787768
- sal3: sal3delta (deletion, cell growth assay) PMID:37787768
- puf2: puf2delta (deletion, cell growth assay) PMID:37787768
- tts1: tts1delta (deletion, cell growth assay) PMID:37787768
- efc25: efc25delta (deletion, cell growth assay) PMID:37787768
- SPOM_SPBC216.03 (uncharacterized protein): SPBC216.03delta (deletion, cell growth assay) PMID:37787768
- ilv3: ilv3delta (deletion, cell growth assay) PMID:37787768
- rav1: rav1delta (deletion, cell growth assay) PMID:37787768
- dis32: dis32delta (deletion, cell growth assay) PMID:37787768
- rps802: rps802delta (deletion, cell growth assay) PMID:37787768
- ppk26: pan302delta (deletion, cell growth assay) PMID:37787768
- alg12: alg12delta (deletion, cell growth assay) PMID:37787768
- SPOM_SPAC1F12.06C (DNA repair endonuclease): SPAC1F12.06cdelta (deletion, cell growth assay) PMID:37787768
- sro7: sro7delta (deletion, cell growth assay) PMID:37787768
- SPOM_SPCC663.18: SPCC663.18delta (deletion, cell growth assay) PMID:37787768
- rsa3: rsa3delta (deletion, cell growth assay) PMID:37787768
- trt1: trt1delta (deletion, cell growth assay) PMID:37787768
- exg1: exg1delta (deletion, cell growth assay) PMID:37787768
- pac3: pac3delta (deletion, cell growth assay) PMID:37787768
- itr1: itr1delta (deletion, cell growth assay) PMID:37787768
- SPOM_SPAC7D4.13C (uncharacterized protein): SPAC7D4.13cdelta (deletion, cell growth assay) PMID:37787768
- sec65: sec65delta (deletion, cell growth assay) PMID:37787768
- fio1: fio1delta (deletion, cell growth assay) PMID:37787768
- ngg1: ngg1delta (deletion, cell growth assay) PMID:37787768
- tho5: tho5delta (deletion, cell growth assay) PMID:37787768
- sft2: sft2delta (deletion, cell growth assay) PMID:37787768
- uds1: uds1delta (deletion, cell growth assay) PMID:37787768
- gtp1 (GTP-binding protein Gtp1): gtp1delta (deletion, cell growth assay) PMID:37787768
- sec67: sec67delta (deletion, cell growth assay) PMID:37787768
- nop16 (ribosome biogenesis protein Nop16): nop16delta (deletion, cell growth assay) PMID:37787768
- SPOM_SPAC1687.08: SPAC1687.08delta (deletion, cell growth assay) PMID:37787768
- arp42: arp42delta (deletion, cell growth assay) PMID:37787768
- alp7: alp7delta (deletion, cell growth assay) PMID:37787768
- rpl3703: rpl3703delta (deletion, cell growth assay) PMID:37787768
- pfl8: pfl8delta (deletion, cell growth assay) PMID:37787768
- pdk1: pdk1delta (deletion, cell growth assay) PMID:37787768
- dis2: dis2delta (deletion, cell growth assay) PMID:37787768
- etr1: etr1delta (deletion, cell growth assay) PMID:37787768
- elp5: elp5delta (deletion, cell growth assay) PMID:37787768
- tma23 (ribosome biogenesis protein): tma23delta (deletion, cell growth assay) PMID:37787768
- rbk1: rbk1delta (deletion, cell growth assay) PMID:37787768
- SPOM_SPBC56F2.05C: SPBC56F2.05cdelta (deletion, cell growth assay) PMID:37787768
- pus7: pus7delta (deletion, cell growth assay) PMID:37787768
- SPOM_SPAC14C4.04: SPAC14C4.04delta (deletion, cell growth assay) PMID:37787768
- acl2: acl2delta (deletion, cell growth assay) PMID:37787768
- hos2: hos2delta (deletion, cell growth assay) PMID:37787768
- atp23: atp23delta (deletion, cell growth assay) PMID:37787768
- arz1: arz1delta (deletion, cell growth assay) PMID:37787768
- snf5: snf5delta (deletion, cell growth assay) PMID:37787768
- idn1: idn1delta (deletion, cell growth assay) PMID:37787768
- rev3: rev3delta (deletion, cell growth assay) PMID:37787768
- SPOM_SPBC1861.05: SPBC1861.05delta (deletion, cell growth assay) PMID:37787768
- erp2: erp2delta (deletion, cell growth assay) PMID:37787768
- SPOM_SPBC23G7.13C: SPBC23G7.13cdelta (deletion, cell growth assay) PMID:37787768
- rsv2 (DNA-binding transcription factor Rsv2): rsv2delta (deletion, cell growth assay) PMID:37787768
- SPOM_SPBC3F6.01C: hpp5delta (deletion, cell growth assay) PMID:37787768
- gst2: gst2delta (deletion, cell growth assay) PMID:37787768
- rps1201: rps1201delta (deletion, cell growth assay) PMID:37787768
- SPOM_SPAC3F10.12C: SPAC3F10.12cdelta (deletion, cell growth assay) PMID:37787768
- crb2: crb2delta (deletion, cell growth assay) PMID:37787768
- ecm33: ecm33delta (deletion, cell growth assay) PMID:37787768
- mpf1: mpf1delta (deletion, cell growth assay) PMID:37787768
- stc1 (CLRC complex-Argonaute linker protein Stc1): stc1delta (deletion, cell growth assay) PMID:37787768
- mre11: mre11delta (deletion, cell growth assay) PMID:37787768
- arb1: arb1delta (deletion, cell growth assay) PMID:37787768
- ypt71 (GTPase Ypt71): ypt71delta (deletion, cell growth assay) PMID:37787768
- SPOM_SPBP23A10.11C: SPBP23A10.11cdelta (deletion, cell growth assay) PMID:37787768
- vps20: vps20delta (deletion, cell growth assay) PMID:37787768
- tom5: tom5delta (deletion, cell growth assay) PMID:37787768
- mug123: mug123delta (deletion, cell growth assay) PMID:37787768
- SPOM_SPAC5H10.03: SPAC5H10.03delta (deletion, cell growth assay) PMID:37787768
- SPOM_SPAC1B3.01C: SPAC1B3.01cdelta (deletion, cell growth assay) PMID:37787768
- msd1: msd1delta (deletion, cell growth assay) PMID:37787768
- SPOM_SPAC27E2.03C: ola1delta (deletion, cell growth assay) PMID:37787768
- hem14: hem14delta (deletion, cell growth assay) PMID:37787768
- lys1 (aminoadipate-semialdehyde dehydrogenase): lys1delta (deletion, cell growth assay) PMID:37787768
- rps502: rps502delta (deletion, cell growth assay) PMID:37787768
- eca39: eca39delta (deletion, cell growth assay) PMID:37787768
- fsf1: fsf1delta (deletion, cell growth assay) PMID:37787768
- spn4: spn4delta (deletion, cell growth assay) PMID:37787768
- meu34: meu34delta (deletion, cell growth assay) PMID:37787768
- aim22: aim22delta (deletion, cell growth assay) PMID:37787768
- mug143: mug143delta (deletion, cell growth assay) PMID:37787768
- tup12: tup12delta (deletion, cell growth assay) PMID:37787768
- swc2: swc2delta (deletion, cell growth assay) PMID:37787768
- coq6: coq6delta (deletion, cell growth assay) PMID:37787768
- SPOM_SPAC30D11.14C: SPAC30D11.14cdelta (deletion, cell growth assay) PMID:37787768
- ely5: ely5delta (deletion, cell growth assay) PMID:37787768
- bem46: bem46delta (deletion, cell growth assay) PMID:37787768
- nap1: nap1delta (deletion, cell growth assay) PMID:37787768
- ptr2: ptr2delta (deletion, cell growth assay) PMID:37787768
- SPOM_SPCC4F11.03C: SPCC4F11.03cdelta (deletion, cell growth assay) PMID:37787768
- kap111: kap111delta (deletion, cell growth assay) PMID:37787768
- hus5: hus5delta (deletion, cell growth assay) PMID:37787768
- otg1: otg1delta (deletion, cell growth assay) PMID:37787768
- pds5: pds5delta (deletion, cell growth assay) PMID:37787768
